# organelle transport along microtubule

Organism: Homo sapiens
Source: Gene Ontology annotations
Aspect: biological process
Evidence codes: IBA biological aspect of ancestor; IEA electronic annotation; IMP mutant phenotype; ISS sequence or structural similarity; NAS non-traceable author statement

The directed movement of an organelle along a microtubule, mediated by motor proteins. This process begins with the attachment of an organelle to a microtubule, and ends when the organelle reaches its final destination.

Genes annotated directly (13):
- ARHGAP21 (Rho GTPase activating protein 21): involved in, IMP PMID:20525016; IBA
- BLOC1S1 (biogenesis of lysosomal organelles complex 1 subunit 1): involved in, NAS PMID:25898167
- BLOC1S2 (biogenesis of lysosomal organelles complex 1 subunit 2): involved in, NAS PMID:25898167
- BORCS5 (BLOC-1 related complex subunit 5): involved in, IMP PMID:25898167; NAS PMID:25898167; IBA
- BORCS6 (BLOC-1 related complex subunit 6): involved in, NAS PMID:25898167
- BORCS7 (BLOC-1 related complex subunit 7): involved in, NAS PMID:25898167
- BORCS8 (BLOC-1 related complex subunit 8): involved in, NAS PMID:25898167
- CDC42 (cell division cycle 42): involved in, ISS
- COPG1 (coat protein complex I subunit gamma 1): involved in, ISS; IEA
- KIF28P (kinesin family member 28, pseudogene): involved in, ISS
- KXD1 (KxDL motif containing 1): involved in, NAS PMID:25898167
- SNAPIN (SNAP associated protein): involved in, NAS PMID:25898167
- TUBA1A (tubulin alpha 1a): involved in, IEA

Complexes and other annotated entities (1):
- BORC complex: involved in, NAS PMID:25898167

Further genes annotated to more specific terms (76):
ARMC10 NEFL BICD1 MAPT ACTR10 HDAC6 BLOC1S4 KIFBP SPAST DCTN2 AP3D1 AP3B1 AP3S1 KIF5C ARMCX6 UBB HTT KIF1C MAP2K1 TRIM46 UXT TRAK1 NEFH BICDL1 WASF1
MAP1S CDR2L BICD2 CLN3 MREG BLOC1S5 AP3M2 ARMCX3 TRAK2 SUN2 ARMCX2 KIF1A NDEL1 ACTR1A VAMP7 TMEM201 BLOC1S3 KIF5B PAFAH1B1 KIF5A PEX14 KIFC2 OPA1 ACTR1B AP3S2
FYCO1 SYBU ARMCX1 RHOT1 BLOC1S6 KIF3B MGARP HSBP1 AP3M1 RHOT2 HIF1A HAP1 BICDL2 KIF1B RAB6A RAB1A KIF16B DYNC1I1 AP3B2 LRPPRC KIFAP3 SUN1 KIF3A NDE1 DTNBP1
KIF13A

Identifier: GO:0072384
Synonyms: microtubule-based organelle localization
Parent terms: is a transport along microtubule; is a establishment of organelle localization
Child terms with annotated genes: nuclear migration along microtubule (6); peroxisome transport along microtubule (1); vesicle transport along microtubule (46); mitochondrion transport along microtubule (31); minus-end-directed organelle transport along microtubule (4); plus-end-directed organelle transport along microtubule (6)
